Organism: Homo sapiens
Source: ChEA3 tissue library, adipose
Content: genes co-expressed with the factor in samples of this tissue

Co-expressed genes (300):
NR2E1 RD3 DNAH3 VEZF1P1 RP11-536C10.11 FOXN3P1 RP11-814E24.1 AC005014.5 WNT7A SLC26A9 MC2R SPATA2P1 TAF1L HSPD1P5 KASH5 TREML2 GRAMD2A LA16C-60G3.7 LPO HSPD1P1 TMPRSS13 TESMIN MTND5P10 ICE2P2 TP63
MUC15 SLC6A14 WASF4P CYLC2 BRCA1 DRC5 NACA4P AC016772.4 RP11-20L24.1 HSPD1P2 TBX4 RP11-12A20.7 GK2 PRR13P4 TARDBPP1 C10orf53 KCTD9P5 NUCLEOLINP2 RP11-274J2.1 ATP8B5P ZNF90 RP3-514P16.1 ABCD1P5 PAICSP2 EXOC3L4
CTAGE12P WBP11P1 OR7E162P MYT1 NECTIN4 PCNPP3 NDUFB9P2 KRT89P RBMXP1 RPL15P1 RP11-524L6.2 CTD-2538A21.1 SEPHS1P4 RP3-393P12.1 COX6CP16 DCAF8L2 C1DP2 RP13-347D8.1 CTB-23I7.2 VDAC1P10 CYCSP1 IMMTP1 SFTA3 FABP3P2 TECRP2
VDAC1P5 TNRC18P2 RAD23BP2 RP11-672L10.5 THAP12P9 UBE2Q2P10 THUMPD3P1 RP11-164H5.1 YWHABP1 NPM1P52 AC092569.2 GAPDHP51 NDUFB5P1 PRKAR1AP1 RPS4XP20 RP5-837I24.1 RP11-460I13.6 BMI1P1 RP11-30K9.7 AHCYP7 NPM1P37 SETP1 CYCSP38 RP3-507I15.1 SUCLA2P3
PRMT8 TBCAP1 RP11-467N20.7 UBE2D3P2 DYNLL1P3 RP4-764D2.1 AC000077.2 BARX2 RP5-1053E7.3 KRT19P1 DNAJB1P1 ARHGAP42P1 RP4-570O12.2 IGBP1P3 KB-1205A7.1 TNNI3 XDH SMARCE1P1 GAPDHP41 PMPCAP1 PA2G4P1 HSPD1P8 PHB1P21 RP13-93L13.2 AC016716.1
RP11-12P19.2 ABCG4 RCC2P4 MEMO1P3 EEF1A1P16 GLP1R BTF3L4P1 ATP5F1BP1 PPP1R14BP2 CTD-2544L4.1 ZFAND6P1 PA2G4P2 AC007238.1 AC026271.5 EEF1A1P24 HNRNPMP1 ATP5F1AP7 TMPOP2 GAPDHP65 RP11-411B10.5 CNOT7P1 ANP32AP1 RP11-265G8.3 RP11-109P14.8 RP1-192P9.1
SBF1P1 EEF1A1P12 OLA1P1 CHCHD3P1 EIF5AP2 ANP32BP1 RAB6C RP3-352A20.1 PIN4P1 VPS35P1 CTAGE10P AFG3L2P1 NUTF2P7 ACTN3 PKMP1 EIF5AP4 VDAC1P3 RPL7AP38 COP1P1 PARP1P1 RP11-538P18.1 DPP3P2 COX5BP1 NPM1P49 RNF5P1
AC092573.2 RP11-388B24.4 CYCSP48 RP11-172C16.4 MTCO1P24 CRYBG2 RP1-101G11.2 RP11-567G24.1 FOXA1 RANP5 GAS2L1P2 RP11-347H15.2 RPS8P6 RP11-77P16.1 GAPDHP63 RPL7P5 RP11-458F8.3 RPS8P3 EEF1B2P2 EEF1A1P38 AC079305.5 SEC14L4 RP11-44N17.1 RP1-136J15.5 FDPSP1
MRPL2P1 ATP5MC2P1 RP11-347C18.1 RPL17P51 EIF3LP3 RP11-379K17.5 PKMP4 AC108039.1 KRT18P33 ATP6V1E1P1 BCL11A RP11-30M20.1 HNRNPCP10 VDAC1P2 PSMD8P1 RPL29P24 NUFIP1P1 RP11-229A12.2 TTBK1 EEF1A1P17 GAPDHP44 SOX2 GS1-590J6.2 GMFBP1 AC104651.2
SP3P LAPTM4BP2 RPL36AP6 EEF1A1P27 IGBP1P4 FARSBP1 AC017079.3 RPS4XP19 AC114755.4 SMARCE1P3 CTD-2122P11.1 RP11-154D3.1 CYCSP33 RP11-361A23.3 BTF3P4 AC090945.1 RP11-429H5.1 AC104076.2 CTC-398G3.2 RPLP0P11 AC064850.4 LA16C-3G11.7 GAPDHP29 RP11-543B16.2 PFN1P1
RANP6 CTD-2061E19.1 ALDOAP2 SEPTIN7P7 BRD7P5 AC009413.2 DNAH12 TCEA1P3 SNX6P1 VDAC1P11 RPL24P4 EXOC5P1 UBE2NL RP11-440K22.1 RP1-22N22.1 RP11-42O15.2 ANP32BP3 CTA-714B7.4 C9orf152 TCP1P1 RP11-356M20.1 RP11-286H14.4 CTB-52I2.4 AF131215.1 RPL12P21
ALDOAP1 CTD-2102P23.1 RP11-204K16.1 EEF1DP5 RP11-252I13.1 RP5-854E16.2 GAPDHP37 DNAJC19P9 RP11-51C14.1 RP11-389O22.4 RP11-272G22.2 RP11-313E4.1 RPL7AP60 RP3-406A7.3 HNRNPA3P15 GMCL2 RP11-325O24.2 SOCS5P5 RP11-674I16.1 RP13-75G22.1 RPL36AP21 GBP6 AC068137.13 SLC31A1P1 RPSAP23

Transcription factor: DMRTC2 (DMRT like family C2)
